cysteine dioxygenase activity
Arabidopsis thaliana, Gene Ontology annotations

Catalysis of the reaction: L-cysteine + O2 = 3-sulfino-L-alanine + H+.

Identifier: GO:0017172
Parent terms: is a oxidoreductase activity, acting on single donors with incorporation of molecular oxygen, incorporation of two atoms of oxygen
Aspect: molecular function
Evidence codes: EXP inferred from experiment; IEA electronic annotation

Genes annotated directly (5):
- AT1G18490 (2-aminoethanethiol dioxygenase, putative (DUF1637)): enables, EXP PMID:29848548; IEA
- AT3G58670 (2-aminoethanethiol dioxygenase, putative (DUF1637)): enables, EXP PMID:29848548; EXP PMID:32868422; EXP PMID:33207269; IEA
- AT5G15120 (2-aminoethanethiol dioxygenase, putative (DUF1637)): enables, EXP PMID:24599061; EXP PMID:29848548; IEA
- AT5G39890 (2-aminoethanethiol dioxygenase, putative (DUF1637)): enables, EXP PMID:24599061; EXP PMID:29848548; EXP PMID:33207269; IEA
- AT2G42670 (2-aminoethanethiol dioxygenase, putative (DUF1637)): enables, EXP PMID:29848548; EXP PMID:32868422; EXP PMID:33207269; IEA
